# COPII receptor activity

Organism: Sus scrofa
Source: Gene Ontology annotations
Aspect: molecular function
Evidence codes: IBA biological aspect of ancestor; IEA electronic annotation

Binding specifically to a substance (cargo) to deliver it to a COPII transport vesicle. Cargo receptors span a membrane (either the plasma membrane or a vesicle membrane), binding simultaneously to cargo molecules and coat adaptors, to efficiently recruit soluble proteins to nascent vesicles.

Genes annotated directly (2):
- TEX261 (testis expressed 261): enables, IEA; IBA
- SURF4 (surfeit 4): enables, IEA

Identifier: GO:0097020
Parent terms: is a cargo receptor activity
